Neurocutaneous Melanosis
Homo sapiens, Rat Genome Database disease ontology annotations

Identifier: DOID:9004672
Synonyms: NCMS; Neurocutaneous melanosis syndrome; NEUROMELANOSIS
Parent terms: is a Melanosis; is a Neurocutaneous Syndromes
Evidence codes: EXP inferred from experiment; IAGP association of genotype and phenotype

Genes annotated directly (1):
- NRAS (NRAS proto-oncogene, GTPase): EXP from CTD; IAGP from OMIM; IAGP from ClinVar PMID:10821536; 1 more
